Organism: Homo sapiens
Source: Enrichr library PFOCR Pathways 2023
Set type: genes read from a pathway figure of a published paper
Resource: https://pfocr.wikipathways.org/

Genes (12):
- ALK (ALK receptor tyrosine kinase)
- H2AX (H2A.X variant histone)
- TERT (telomerase reverse transcriptase)
- PALB2 (partner and localizer of BRCA2)
- NRAS (NRAS proto-oncogene, GTPase)
- ATRX (ATRX chromatin remodeler)
- KRAS (KRas proto-oncogene, GTPase)
- CHEK2 (checkpoint kinase 2)
- MYCN (MYCN proto-oncogene, bHLH transcription factor)
- BRCA1 (BRCA1 DNA repair associated)
- MMP20 (matrix metallopeptidase 20)
- BCL2 (BCL2 apoptosis regulator)

Gene set: PMC5492892 F1
Study: PMC5492892
